regulation of potassium ion transport
Caenorhabditis elegans, Gene Ontology annotations

Any process that modulates the frequency, rate or extent of the directed movement of potassium ions (K+) into, out of or within a cell, or between cells, by means of some agent such as a transporter or pore.

Identifier: GO:0043266
Synonyms: regulation of K+ transport; regulation of potassium transport
Parent terms: is a regulation of metal ion transport
Regulates: regulates potassium ion transport
Child terms with annotated genes: negative regulation of potassium ion transport (1); positive regulation of potassium ion transport (1); regulation of potassium ion transmembrane transport (1)
Aspect: biological process
Evidence codes: IBA biological aspect of ancestor; IDA direct assay; IGI genetic interaction

Genes annotated directly (5):
- mps-1 (MiRP K channel accessory Subunit): involved in, IDA PMID:12533541; IDA PMID:15799965
- mps-3 (MiRP K channel accessory Subunit): involved in, IDA PMID:15799965
- mps-4 (MinK-related peptide, potassium channel accessory subunit protein 4): involved in, IDA PMID:15799965
- sup-10 (Putative potassium channel regulatory protein sup-10): involved in, IGI with sup-9 PMID:14534247
- unc-93 (Putative potassium channel regulatory protein unc-93): involved in, IGI with sup-9 PMID:14534247; IBA

Further genes annotated to more specific terms (1):
wnk-1
